Organism: Homo sapiens
Source: Gene Ontology annotations
Aspect: biological process
Evidence codes: IBA biological aspect of ancestor; IDA direct assay; IEA electronic annotation; IEP expression pattern; IMP mutant phenotype; ISS sequence or structural similarity; NAS non-traceable author statement; TAS traceable author statement

Genes annotated directly (49):
- ZFP36L1 (ZFP36 like 1 zinc finger CCCH-type): involved in, IDA PMID:27182009
- TMIGD3 (transmembrane and immunoglobulin domain containing 3): involved in, TAS PMID:9837869
- HAVCR1 (hepatitis A virus cellular receptor 1): involved in, ISS
- NRP1 (neuropilin 1): involved in, IBA
- INHBB (inhibin subunit beta B): involved in, IEP PMID:10320815
- ANKRD22 (ankyrin repeat domain 22): involved in, IBA
- ITGB4 (integrin subunit beta 4): involved in, IDA PMID:19403692
- F2RL2 (coagulation factor II thrombin receptor like 2): involved in, TAS PMID:9087410
- REG3A (regenerating family member 3 alpha): involved in, IDA PMID:22727489
- KLK6 (kallikrein related peptidase 6): involved in, NAS PMID:12016211
- ADORA3 (adenosine A3 receptor): involved in, TAS PMID:9837869
- FGFR1OP2 (FGFR1 oncogene partner 2): involved in, IBA
- DST (dystonin): involved in, IDA PMID:19403692
- F3 (coagulation factor III, tissue factor): involved in, NAS PMID:18640965
- F7 (coagulation factor VII): involved in, NAS PMID:18640965
- WNT1 (Wnt family member 1): involved in, IEP PMID:17982423
- TGFB2 (transforming growth factor beta 2): involved in, IEP PMID:16891397; IEP PMID:18040277
- ZFP36 (ZFP36 zinc finger CCCH-type): involved in, IDA PMID:27182009; ISS; IEA
- SOX2 (SRY-box transcription factor 2): involved in, IEP PMID:17982423
- MDK (midkine): involved in, ISS; IEA
- CX3CR1 (C-X3-C motif chemokine receptor 1): involved in, TAS PMID:10754298
- PDGFB (platelet derived growth factor subunit B): involved in, NAS PMID:1661670; IDA PMID:2538439
- F2R (coagulation factor II thrombin receptor): involved in, IDA PMID:9639571
- LYVE1 (lymphatic vessel endothelial hyaluronan receptor 1): involved in, TAS PMID:10037799
- CCR1 (C-C motif chemokine receptor 1): involved in, TAS PMID:7505609
- F2RL3 (F2R like thrombin or trypsin receptor 3): involved in, TAS PMID:9618465
- TNC (tenascin C): involved in, IDA PMID:16891397; IEP PMID:16891397; IEA
- TGFB1 (transforming growth factor beta 1): involved in, IEP PMID:18040277
- PAX6 (paired box 6): involved in, IEP PMID:17982423
- VWF (von Willebrand factor): involved in, TAS PMID:15029268
- AURKA (aurora kinase A): acts upstream of or within, IDA PMID:19435814
- GAP43 (growth associated protein 43): involved in, TAS PMID:3272162
- IL17A (interleukin 17A): involved in, IDA PMID:22727489; IEA
- KLK8 (kallikrein related peptidase 8): involved in, ISS; IEA
- POU5F1 (POU class 5 homeobox 1): involved in, IEP PMID:17982423
- PDGFA (platelet derived growth factor subunit A): involved in, IDA PMID:2538439
- CCN2 (cellular communication network factor 2): involved in, TAS PMID:10809757
- RAC1 (Rac family small GTPase 1): involved in, TAS PMID:9572733
- ECRG4 (ECRG4 augurin precursor): involved in, ISS (occurs in brain ependyma; occurs in choroid plexus) PMID:21349154
- VASH1 (vasohibin 1): acts upstream of or within, IDA PMID:23056314
- CCR2 (C-C motif chemokine receptor 2): involved in, TAS PMID:8146186
- FGF7 (fibroblast growth factor 7): involved in, TAS PMID:7973639
- RIPOR1 (RHO family interacting cell polarization regulator 1): involved in, IMP PMID:27807006
- FN1 (fibronectin 1): involved in, NAS PMID:7989369
- AGER (advanced glycosylation end-product specific receptor): involved in, TAS PMID:10399917
- CD5L (CD5 molecule like): involved in, ISS; IEA
- HOXB13 (homeobox B13): involved in, TAS PMID:9665387
- ZFP36L2 (ZFP36 like 2 zinc finger CCCH-type): involved in, IDA PMID:27182009
- F2 (coagulation factor II, thrombin): involved in, IDA PMID:9639571

Genes annotated directly: involved in, IEA (8):
EDNRA CERS2 COL3A1 NPPC NPR2 DDIT3 ODAM SYT11

Shown not to apply (1):
- INHBA (inhibin subunit beta A): involved in, TAS PMID:10320815

Complexes and other annotated entities (2):
- Coagulation factor VIIa - tissue factor complex: involved in, NAS PMID:18640965
- Tenascin-C complex: involved in, IDA PMID:16891397

Further genes annotated to more specific terms (291):
ACTB, ACTG1, ACVRL1, ADAM17, ADAMTS13, ADIPOR2, ADORA2A, ADRA2A, ADRA2B, ADRA2C, AK3, ALOX15, ANGPT1, ANGPT2, ANGPT4, ANGPTL1, ANGPTL2, ANGPTL4, ANGPTL6, ANGPTL7, ANO5, ANO6, APOA4, APOD, APOH,
ARF4, ARHGAP24, ARHGAP35, ARHGEF19, ARL8B, AXL, BLOC1S3, BLOC1S4, BNIP3, C4BPB, C6orf89, CARMIL2, CD151, CD34, CD36, CD40, CD40LG, CD44, CD59, CD9, CDK1, CDKN1A, CEACAM1, CHMP1A, CHMP1B,
CHMP2A, CHMP2B, CHMP3, CHMP4A, CHMP4B, CHMP4BP1, CHMP4C, CHMP5, CHMP6, CHMP7, CLDN1, CLIC1, COL5A1, CORO1B, CSPG5, CSRP1, CTNNA1, CTSG, CYP4F11, CYP4F2, DAG1, DCBLD2, DDR1, DGKA, DGKB,
DGKD, DGKE, DGKG, DGKH, DGKI, DGKK, DGKQ, DGKZ, DHFR, DPYSL3, DRD2, DSP, ENG, ENTPD1, EPB41L4B, EPO, EPPK1, ERBB2, ERBB3, EREG, EVPL, F10, F11, F12, F13A1,
F13B, F2RL1, F5, F8, F9, FBLN1, FER1L5, FERMT3, FGA, FGB, FGF1, FGF10, FGF2, FGG, FGL1, FIBP, FLNA, FLRT3, FOLR1, FZD7, GATA1, GATA2, GATA4, GGCX, GIPR,
GNA12, GNAQ, GNAS, GP1BA, GP1BB, GP5, GP6, GP9, HBB, HBEGF, HGFAC, HIF1A, HMOX1, HNF4A, HPSE, HRG, HSPB1, IGF1, IL6, ILK, INS, ISL1, ITGA2, ITGA5, ITGAV,
ITGB1, ITGB3, ITGB5, ITPK1, ITPR3, JAK2, JAML, JMJD1C, KCNB1, KCNK2, KDR, KLKB1, KRT15, KRT6A, LACRT, LCK, LRG1, LYN, MACF1, MAP1B, MAP2K1, MAPK14, MAPK8IP3, MAPK9, MCAM,
METAP1, MIA3, MIR34A, MMP12, MMP2, MMRN1, MORN4, MPIG6B, MRTFA, MTR, MYH9, MYL12A, MYL9, MYOF, MYOZ1, NACA, NDNF, NF1, NFKBIZ, NOG, NOTCH2, NREP, NRG1, NTRK1, P2RX4,
P2RY1, P2RY12, PABPC4, PAFAH2, PAK1, PDCD10, PDGFRA, PDPN, PEAR1, PF4, PIK3CA, PIK3CB, PIK3CG, PLAT, PLAUR, PLCG2, PLEC, PLEK, PLET1, PLG, PLSCR1, POFUT3, PPIA, PPL, PPP3CA,
PRCP, PROC, PROS1, PROZ, RAB3A, RAF1, RAP2B, RASA3, RHOA, RHOC, RTN4RL1, RTN4RL2, SAA1, SARM1, SCARB1, SCUBE1, SERPINA10, SERPINC1, SERPIND1, SFTA3, SLC11A1, SLC6A4, SMAD3, SMPD1, SOD1,
SPRR3, SRC, SRF, STXBP1, STXBP3, SYK, SYT7, SYTL4, TFPI, TGFBR1, THBD, THBS1, TLN1, TLR3, TLR4, TMEFF2, TNF, TOR1A, TPM1, TREM2, TREML1, TRIM72, TSKU, TSPO, TUBB1,
TYRO3, TYROBP, UBASH3B, UCK2, VAV1, VAV2, VAV3, VCL, VEGFA, VKORC1, VPS4A, VPS4B, WAS, WNT5A, WNT7A, YAP1

GO term: response to wounding
Any process that results in a change in state or activity of a cell or an organism (in terms of movement, secretion, enzyme production, gene expression, etc.) as a result of a stimulus indicating damage to the organism.
Identifier: GO:0009611
Synonyms: physiological response to wounding
Parent terms: is a response to stress
Child terms with annotated genes: wound healing (266); response to axon injury (41); inflammatory response to wounding (11)
